Mixed Connective Tissue Disease
Homo sapiens, Enrichr library DisGeNET

Set type: genes associated with a disease
Resource: https://www.disgenet.org

Genes (18):
TRB NCAM1 HNRNPAB LSM2 PTBP1 HLA-DQB1 HLA-DRB4 RNPC3 CD40LG SNRPA HNRNPC COL17A1 TRBV20OR9-2 HLA-DRB1 CDR3 DSG3 HNRNPDL SNRNP70
